ZNF432 (zinc finger protein 432)
Homo sapiens, ChEA3 tissue library, lymphatic

Content: genes co-expressed with the factor in samples of this tissue

Co-expressed genes (300):
DNAJC16, RAB2B, TTC17, ZNF879, THAP5, ZMYM6, IFT88, CRYBB2P1, CTD-2521M24.4, ZNF100, TCEANC, ZNF737, ZNF615, GPR83, TAMM41, ESCO1, FAM76A, PGBD2, RP5-1198O20.5, DMTF1, TUT4, ZNF880, ZNF350, JADE1, CEP135,
ZNF682, CHD2, ALG13, TLK1, ZNF121, LMX1B, PPIL6, ZNF726, ZNF606, UGT8, ZNF430, KRABD5, ZNF677, ZNF836, ZFP28, RP11-307A17.2, TRMT10B, MIDEAS, CEP95, ZNF257, MED17, ZNF721, ZNF253, ZFP3, ZNF826P,
AC074141.3, SLC3A1, RNF223, ZNF66, GS1-124K5.2, ZNF681, SEC22A, KLC3, NBR2, ZNF85, SLC24A2, TTC21A, ZCCHC4, DNAAF2, EMSY, TPM3P9, RP5-1000K24.2, GPALPP1, NCOA3, ZNF568, TBCK, ZNF84, RP11-111M22.2, SYNRG, ZNF141,
ICE2, ZNF285, SLTM, ZNF175, ZNF441, PCDHA5, RP11-99A14.1, ZNF211, AC008565.1, RPL32P3, AGBL4, CTC-281F24.3, TMEM232, CCT6A2P, BRD10, USP9YP3, RAX2, HMGA1P2, PIBF1, STPG1, PAN3, MYSM1, ABHD18, ZKSCAN5, ASB14,
ZNF92, SLC5A5, NEMF, BBIP1, ZNF527, ZNF180, RBFOX3, ATP5MGL, SETD4, ZMYM5, ANKRD12, CCNT2, ZNF528, ZNF678, CCDC174, PLA2G2C, SH2D6, ZNF501, ZNF585A, ZNF333, ZNF708, MINAR2, SH3YL1, ST7L, FOXL2NB,
ZNF37BP, SPICE1, CA6, AIPL1, CTD-2561J22.2, TMEM67, GALR1, SKIL, BCO2, ARID4B, ZNF493, PCDHB1, ARHGEF9, ZNF93, ZCCHC8, CTD-2262B20.1, TMEM78, ZNF548, ZNF559, SMC5, COA1, ZC3H8, RP11-220I1.4, RP11-360D2.2, FAM193A,
ZNF577, IARS2P1, TP53BP1, KMT2E, GUF1, RP11-687F6.4, RP11-102M11.1, UFM1, VPS33B, KDM4C, ICA1L, TMEM182, ACP7, YWHAQP5, SEC14L3, PSMD10P2, SCIN, ITSN2, RP11-386I23.1, RPS3AP46, ATF7IP, AP1S3, SENP2, FOXP1, PRR3,
ZCCHC7, BRAP, CNTRL, SENP7, SPATA21, TMEM52B, RP11-278C7.1, SHOC2, RP11-526D8.11, HSF5, CCDC91, CYP4F8, ZNF33B, WFDC11, ZNF233, ZNF26, LPAR5, SLC37A1, ZDHHC6, USPL1, HYAL4, TDRD12, ARHGAP42P5, RP11-33O4.2, ANKRD42,
RGS17P1, JMJD1C, NPAT, ZNF585B, SLC67A2, ZNF814, CTD-2542C24.2, TRIM38, TRAF5, ARRDC5, TSSK4, RGR, SHISAL2A, HTN3, ZNF506, HAUS3, ZNF91, SMPD4P1, ZNF224, MTRF1, SLAIN2, ZNF790, RP3-468K18.6, FNBP4, ZNF789,
LRRC34, CEACAM22P, NAP1L4P1, ZNF439, DDX6, SIAH3, KMT5B, EBLN2, LINC02210, CCDC66, POLG2, ZNF292, BTAF1, CD300LD, METTL21A, PHC3, C18ORF21, SLC4A5, ZNF549, CACNA1A, HTATSF1P1, LRRTM4, SP100, PARP11, ZNF33A,
PRCD, RP11-454F8.2, NSD3, SRRM1, ZNF157, CCDC62, RP3-340B19.2, ZNF451, LGSN, ZNF136, ZNF107, ZNF543, ZKSCAN3, RP11-38O23.4, PCDHA9, ATP2B1, AC074019.2, WDR17, AC073333.1, ZBTB25, ZNF763, HYKK, ZNF226, SECISBP2L, OGA,
SLC18A1, RP11-123C21.2, RHD, AFF3, MTBP, BCLAF1, HEATR6, USF3, B3GAT2, RP11-2I17.1, RESF1, ZNF660, ZNF284, FLACC1, AC013470.8, SMIM31, ZNF671, ZNF649, KCNV1, ZNF24, LRRFIP1, PANO1, SHPRH, RAD1, MEIOC
